Relations of Homo sapiens GPATCH8 in curated interaction databases, through Pathway Commons

GPATCH8 interacts with ABCA2 (IntAct/BioGRID) [PMID 26496610]; ALG13 (BioGRID) [PMID 29395067]; APH1A (BioGRID) [PMID 21988832]; ATF1 (BioGRID) [PMID 29884807]; ATG16L1 (BioGRID) [PMID 30196744]; ATXN1 (IntAct/BioGRID/HPRD) [PMID 16713569]; ATXN1L (BioGRID) [PMID 16713569]; BMI1 (BioGRID) [PMID 24457600]; BRD4 (BioGRID) [PMID 32416067, 35987950]; BRD7 (BioGRID) [PMID 30940648]; BTRC (BioGRID) [PMID 25900982]; CAMKV (IntAct/BioGRID) [PMID 28514442, 32707033, 33961781]; CD2BP2 (BioGRID) [PMID 28561026]; CDK11A (BioGRID) [PMID 36736316]; CDK11B (BioGRID) [PMID 36736316]; CELF1 (BioGRID) [PMID 29395067]; CHD4 (BioGRID) [PMID 32744500]; CLK2 (IntAct/BioGRID) [PMID 28514442, 33961781]; CLK3 (IntAct/BioGRID) [PMID 23602568, 28514442, 32707033, 33961781]; CPSF1 (BioGRID) [PMID 29395067]; CSNK1G2 (IntAct/BioGRID) [PMID 32707033]; CTCF (IntAct/BioGRID) [PMID 34591612]; DDX23 (BioGRID) [PMID 34079125]; DHX40 (BioGRID) [PMID 34079125]; DHX8 (BioGRID) [PMID 34079125].
GPATCH8 interacts with DPF2 (BioGRID) [PMID 28533407]; DVL2 (BioGRID) [PMID 34299191]; EGFR (BioGRID) [PMID 28065597]; EGLN3 (IntAct/BioGRID) [PMID 26972000]; EIF4A3 (BioGRID) [PMID 29395067]; EPB41L1 (BioGRID) [PMID 33961781]; EPB41L2 (IntAct/BioGRID) [PMID 28514442, 33961781]; EPB41L3 (IntAct/BioGRID) [PMID 24366813, 33961781]; ESR1 (IntAct/BioGRID) [PMID 31527615]; ESR2 (BioGRID) [PMID 29509190]; ESRP1 (IntAct/BioGRID) [PMID 28514442, 33961781]; EWSR1 (BioGRID) [PMID 24999758]; FBXO38 (BioGRID) [PMID 30804394]; FDX1 (IntAct/BioGRID) [PMID 26496610]; FEV (IntAct/BioGRID) [PMID 35140242]; FUS (BioGRID) [PMID 29884807]; GATAD1 (BioGRID) [PMID 26841866]; H1-4 (IntAct/BioGRID) [PMID 30021884]; H1-5 (IntAct) [PMID 30021884]; H2AX (IntAct/BioGRID) [PMID 30021884]; H2BC18 (IntAct/BioGRID) [PMID 30021884]; H2BC9 (IntAct/BioGRID) [PMID 30021884]; H3-3A (BioGRID) [PMID 36089195]; H3-3B (BioGRID) [PMID 36089195]; H4C1 (BioGRID) [PMID 30804502].
GPATCH8 interacts with H4C11 (BioGRID) [PMID 30804502]; H4C12 (BioGRID) [PMID 30804502]; H4C13 (BioGRID) [PMID 30804502]; H4C14 (BioGRID) [PMID 30804502]; H4C15 (BioGRID) [PMID 30804502]; H4C16 (BioGRID) [PMID 30804502]; H4C2 (BioGRID) [PMID 30804502]; H4C3 (BioGRID) [PMID 30804502]; H4C4 (BioGRID) [PMID 30804502]; H4C5 (BioGRID) [PMID 30804502]; H4C6 (BioGRID) [PMID 30804502]; H4C8 (BioGRID) [PMID 30804502]; H4C9 (BioGRID) [PMID 30804502]; HCCS (IntAct/BioGRID) [PMID 26186194, 28514442]; HIF1AN (IntAct/BioGRID) [PMID 26972000]; HNRNPD (IntAct/BioGRID) [PMID 30021884]; JAK3 (IntAct/BioGRID) [PMID 25852190]; JPH4 (IntAct/BioGRID) [PMID 28514442, 33961781]; KLF16 (IntAct/BioGRID) [PMID 35140242]; LACC1 (IntAct/BioGRID) [PMID 26186194, 28514442, 33961781]; LUC7L (IntAct/BioGRID) [PMID 26186194, 28514442, 33961781]; LUC7L2 (IntAct/BioGRID) [PMID 26186194, 28514442, 33961781]; MYC (BioGRID) [PMID 35013218, 36424410]; MYCN (BioGRID) [PMID 35013218]; NANOG (BioGRID) [PMID 26687479].
GPATCH8 interacts with NFKBIL1 (BioGRID) [PMID 33961781]; NUMBL (BioGRID) [PMID 21988832]; NUP35 (BioGRID) [PMID 32344865]; NUP43 (BioGRID) [PMID 37689310]; OLFM2 (IntAct/BioGRID) [PMID 28514442, 33961781]; PCGF1 (BioGRID) [PMID 26687479]; PHF12 (BioGRID) [PMID 26841866]; PIP4K2A (IntAct/BioGRID) [PMID 28514442, 33961781]; PLEKHA4 (BioGRID) [PMID 31091453]; PON2 (IntAct/BioGRID) [PMID 26496610]; RBFOX2 (IntAct/BioGRID) [PMID 26186194, 28514442, 33961781]; RBM39 (BioGRID) [PMID 28302793]; RNF4 (BioGRID) [PMID 29180619]; RNPS1 (IntAct/BioGRID) [PMID 14729963, 17353931, 26496610, 33961781]; SAP18 (BioGRID) [PMID 33961781]; SIRT6 (BioGRID) [PMID 34244565]; SMG7 (BioGRID) [PMID 29395067]; SNIP1 (IntAct/BioGRID) [PMID 26186194, 28514442, 33961781]; SNRNP40 (BioGRID) [PMID 37689310]; SNRNP70 (BioGRID) [PMID 29802200]; SNRPA1 (BioGRID) [PMID 33961781]; SNRPC (BioGRID) [PMID 33961781]; SP7 (IntAct/BioGRID) [PMID 35140242]; SRPK2 (BioGRID) [PMID 33961781]; SRSF11 (BioGRID) [PMID 33961781].
GPATCH8 interacts with SRSF4 (BioGRID) [PMID 33961781]; SRSF6 (BioGRID) [PMID 33961781]; SUMO2 (BioGRID) [PMID 32786267]; SYT2 (BioGRID) [PMID 33961781]; TERF2 (BioGRID) [PMID 20811636]; TIMM13 (IntAct/BioGRID) [PMID 26496610]; TIMM8B (IntAct/BioGRID) [PMID 26496610]; TIPARP (BioGRID) [PMID 35439318]; TLE3 (BioGRID) [PMID 37689310]; TMEM165 (IntAct/BioGRID) [PMID 26496610]; TP53 (BioGRID) [PMID 23443559]; TRIM25 (BioGRID) [PMID 29117863]; U2AF2 (IntAct/BioGRID) [PMID 28514442, 33961781]; VIRMA (BioGRID) [PMID 29507755]; ZNF330 (BioGRID) [PMID 34079125]; ZRANB1 (BioGRID) [PMID 35944360].